chromosome, telomeric region (GO:0000781)
Caenorhabditis elegans, WormEnrichr library Coexpression Predicted GO Cellular Component 2018

Set type: genes predicted for the term from their co-expression with genes already linked to it

Genes (52):
plk-1 hsr-9 dscc-1 hcp-1 gon-4 npp-10 zen-4 htp-3 pole-1 sin-3 zyg-9 smc-5 glp-1 rcor-1 isw-1 hcp-4 wago-1 icp-1 aspm-1 drsh-1 smc-4 hira-1 mut-7 apc-1 nasp-2
wdr-5.3 mre-11 rtel-1 eri-1 ythc-2 him-1 ani-1 F40F8.11 spd-5 smc-6 lex-1 wee-1.3 tim-1 sep-1 nmy-2 spd-2 scc-1 msh-2 klp-19 pold-1 him-17 gld-3 orc-1 zim-3 cyk-4
nop-1 npp-15
